GO term: DNA strand exchange activity
Species: Xenopus tropicalis
Database: Gene Ontology annotations
Description: Catalysis of the identification and base-pairing of homologous sequences between single-stranded DNA and double-stranded DNA.
Identifier: GO:0000150
Synonyms: recombinase activity
Parent terms: is a catalytic activity, acting on DNA
Aspect: molecular function
Evidence codes: IBA biological aspect of ancestor; IEA electronic annotation

Genes annotated directly (2):
- dmc1 (DNA meiotic recombinase 1): enables, IEA; IBA
- rad51 (RAD51 recombinase): enables, IEA; IBA
